Sec16a
Mus musculus, miEAA, NPInter mature

microRNAs (5):
- mmu-miR-1892
- mmu-miR-1931
- mmu-miR-300-3p
- mmu-miR-493-3p
- mmu-miR-546
